Gene list: like
Species: Homo sapiens
Database: Harmonizome dataset GeneRIF Biological Term Annotations
Set type: biological term
Association: gene-biological term associations from literature-supported statements describing functions of genes
Measurement: association by literature curation

Genes (497):
KDM1A, FBXW7, DCTN2, RAB5A, ANGPTL3, CHEK1, MEFV, CNGB3, IL32, MMP14, GDAP1, TFAP2D, ID3, IL4R, CD52, UCN2, QKI, LRP1, PAK4, KCNQ1, VLDLR, LTA, CYP2D6, CDKN2A, RNASE1,
PIF1, TAC4, NDUFS3, TLE3, PLK1, LRP5, H2AX, ALK, MGP, HBEGF, TKTL1, TLR4, SEC14L1, TGFB2, OXTR, BRCA1, MAPK1, TFAM, STAT5B, AKR1B1, SPP1, CREB1, IGFBP1, ELL2, GPR151,
FDPS, GSTM1, PREP, CFTR, PABPC1, SRR, PAEP, ECRG4, RIGI, TLR9, PIK3CA, HTR2A, CIB1, KCNH2, BCL2L1, CDH1, PTGS2, TERT, ABR, TH, NFE2L2, UBIAD1, LYN, ILK, JUP,
OCIAD1, CNGA3, FBLN1, APP, RIMS1, SVIL, REG3A, CAV1, JUN, ID2, HCK, SPPL3, GH1, LYZ, PPP2R3A, RIMS2, SLC16A4, PRMT7, OCIAD2, TGFB1, PTGER1, ABCG2, PRKCE, ULBP2, LDHA,
CXCL8, UFD1, TNFRSF10B, ABCC2, IL1A, MECOM, TP73, ABCC6, PDE11A, NUMA1, ATP6V0C, ADORA3, IL21, PDGFD, PTP4A3, RARA, HNF1A, NLRP3, TOR1AIP2, CCT2, LDLR, MTOR, KCNA5, BIRC7, TNFAIP3,
UCHL1, RCHY1, ELN, HLA-A, MCM8, APIP, SMAD7, MYH10, F10, RAET1G, F13A1, CASZ1, SNAI1, PROP1, GRIN1, PIK3R1, HINT1, CD44, SCAI, TLE1, GLUD2, ATP2C1, BIN3, NPPC, SCN2A,
SPRR2A, CALM1, MCM7, GEN1, BGLAP, ICAM1, HIRA, MTHFR, FLT3LG, MIR15A, WASF1, SMARCB1, THEMIS2, PAX3, SLC25A24, OCA2, EZH2, CXCL12, TNFRSF11B, LCN2, FAS, GPR143, ABI2, LOXL1, MC1R,
MMP9, FCGR3B, BIRC5, PLG, SUPT5H, CX3CL1, ACAN, UBE2G2, SCUBE2, NOS3, ERBB2, BST2, LYVE1, NRXN1, PANX1, COTL1, GGA3, GNB4, FUS, MIR100, CFH, SHOX2, CA4, INO80, DNAJB6,
PSEN2, PSMD4, PDPN, PDCD5, WNT5A, CABIN1, SLC4A4, TSC22D3, MIR16-1, CTNNB1, SNCA, MAPT, PYY, TRAF4, CDC25C, F9, UNC13A, NEDD8, CCL3L1, YARS2, TAS2R1, GCG, VDR, BAK1, TRRAP,
FOSL1, AKT1, PHOX2A, CRHR2, TOR1A, SOD1, STAT3, ADAM33, SELE, PECAM1, RIOK3, NHEJ1, PIN1, GBA1, PTK2, ANGPTL4, MYH9, USP17L2, SP1, RUNX2, IL1R1, CP, PDGFC, TP53, HLA-G,
NPPB, TTK, NPLOC4, CDK4, SGK1, MEF2C, GLUD1, CASP9, HBB, TYR, SFTPA1, NGF, LIMS1, MMP11, SEC14L2, NOD2, C4A, RMI2, RTN3, TNFSF13, GGA1, UBA52, GGA2, HSPA2, FPR1,
KPNA1, CD209, ANXA7, IGFBP7, BMP2, DEFB4A, BDNF, TM4SF1, VGLL3, ABCA1, PHOX2B, GJC2, PLD2, MYD88, TLR2, PIK3CG, FAN1, ADH5, PLK3, BCL2, AOC3, ALS2, CAMK1, ATM, BLM,
ASF1A, NUDT16, IKBKG, PRKAA1, SDC1, ITGB3, NUCLEOLIN, MECP2, TFAP2A, SIRT1, IL6, TPTE2, GSK3B, ESR2, CTSD, KIF20A, LGI1, IL2RA, C1QBP, KCNE1, KCNH1, S100A4, DAZL, HNRNPC, RANBP2,
APOE, CASP6, PROX1, PRKRA, LEP, ENG, PSMB7, FADS2, COL1A1, SETD2, HLA-E, F3, CD83, MLH1, PRNP, KNG1, FGFR3, LUM, STH, HSDL1, PDE12, IAPP, TNFSF13B, ADIPOQ, WWP1,
USP22, HSPA4, GRM2, AGTR2, IFNG, DMBT1, RMI1, MR1, KLRK1, DROSHA, NPY, DEFB103B, FGF2, SGK3, CLEC4E, UBN1, TLR3, LBP, PRKCB, TNF, DCBLD2, GSTT1, SLC9B1, BID, VEGFA,
VKORC1, KISS1, AICDA, TNK2, EIF5A, F7, HDGFL1, TFAP2C, USP28, RCAN1, ABI1, APOBEC1, NUCKS1, PRKN, NAT2, CDKN1A, UXT, KLF1, CTSB, S100A9, PRKAA2, ZW10, SERPINF1, NME1, SDS,
IL1B, PDCD1, ABI3, IGF1, AIP, ABL1, PPM1K, REL, HEBP1, NFKB1, DCX, ALS2CL, ASAP1, ABCB1, DMP1, CCN2, CDK6, CYP2C19, PADI2, MANEA, SOCS7, PRKCA, NCF2, HLA-DQB1, RARG,
FLT3, HSP90AA1, HLA-DRB1, BECN2, HESX1, P2RX7, WRN, KCNJ5, BRCA2, INS, CHRM3, SYK, ALDH1A1, S100A8, ZIM2, RHD, THRB, MEF2A, PPP2R5A, ALPL, CXCL10, STAT4, NEFH, FANCA, SERPINA10,
ERRFI1, ERG, HIF1A, RHOA, TRAF3, CTSL, IL17A, GRHL3, JAK2, TRAPPC2, AR, BCR, DNASE1, TGFBR1, LGR5, HSPD1, SRD5A2, RUNX3, DCLRE1C, EGFR, MAP3K3, TLR1, UBA1, NSMAF, BBC3,
ADGRE4P, DCP2, CHUK, FABP3, ACE, CLU, SIRPA, CD47, NHERF1, MDM2, CALR, PYCARD, ESR1, HMGB1, TIGD7, NGFR, TNFRSF17, IL11, FPR2, ARHGDIA, GTPBP3, CDK5R1
